# positive regulation of adenylate cyclase activity

Organism: Saccharomyces cerevisiae S288C
Source: Gene Ontology annotations
Aspect: biological process
Evidence codes: IGI genetic interaction

Any process that activates or increases the frequency, rate or extent of adenylate cyclase activity.

Genes annotated directly (1):
- RAS1 (Ras family GTPase RAS1): involved in, IGI with BCY1 (has input CYR1) PMID:3891097; IGI with RAS2 (has input CYR1) PMID:3891097

Identifier: GO:0045762
Synonyms: positive regulation of adenylyl cyclase activity; up regulation of adenylate cyclase activity; up-regulation of adenylate cyclase activity; upregulation of adenylate cyclase activity
Parent terms: is a positive regulation of cyclase activity; is a regulation of adenylate cyclase activity; is a positive regulation of lyase activity
